# response to hyperoxia

Organism: Homo sapiens
Source: Harmonizome dataset GO Biological Process Annotations 2015
Set type: biological process

Any process that results in a change in state or activity of a cell or an organism (in terms of movement, secretion, enzyme production, gene expression, etc.) as a result of a stimulus indicating increased oxygen tension. (Gene Ontology, GO_0055093)

Genes (20):
- ATG7 (autophagy related 7)
- BDNF (brain derived neurotrophic factor)
- BNIP3 (BCL2 interacting protein 3)
- CAT (catalase)
- CAV1 (caveolin 1)
- CDK4 (cyclin dependent kinase 4)
- CDKN1A (cyclin dependent kinase inhibitor 1A)
- COL1A1 (collagen type I alpha 1 chain)
- CYP1A1 (cytochrome P450 family 1 subfamily A member 1)
- EGR1 (early growth response 1)
- EPO (erythropoietin)
- FAS (Fas cell surface death receptor)
- FOXO1 (forkhead box O1)
- NCF2 (neutrophil cytosolic factor 2)
- NOX1 (NADPH oxidase 1)
- PDGFRB (platelet derived growth factor receptor beta)
- PDPN (podoplanin)
- PPARG (peroxisome proliferator activated receptor gamma)
- SFTPC (surfactant protein C)
- SOD2 (superoxide dismutase 2)

Link: http://amigo.geneontology.org/amigo/term/GO:0055093
